Gene list: Postherpetic neuralgia
Species: Homo sapiens
Database: Enrichr library DisGeNET
Set type: genes associated with a disease
Resource: https://www.disgenet.org

Genes (10):
- APOE (apolipoprotein E)
- CPS1 (carbamoyl-phosphate synthase 1)
- CXCL8 (C-X-C motif chemokine ligand 8)
- HLA-A (major histocompatibility complex, class I, A)
- HLA-B (major histocompatibility complex, class I, B)
- HLA-DRB1 (major histocompatibility complex, class II, DR beta 1)
- RBM45 (RNA binding motif protein 45)
- SCN8A (sodium voltage-gated channel alpha subunit 8)
- SCN9A (sodium voltage-gated channel alpha subunit 9)
- TNF (tumor necrosis factor)
